ER to Golgi transport vesicle membrane (GO:0012507)
Homo sapiens, miEAA, GO Annotations indirect mature

microRNAs (821):
hsa-miR-4325 hsa-miR-4779 hsa-miR-3158-5p hsa-miR-429 hsa-miR-1910-3p hsa-miR-502-3p hsa-miR-920 hsa-miR-600 hsa-miR-1294 hsa-miR-4637 hsa-miR-591 hsa-miR-205-3p hsa-miR-5692a hsa-miR-7846-3p hsa-miR-3127-5p hsa-miR-423-5p hsa-miR-5008-5p hsa-miR-6807-5p hsa-miR-1301-3p hsa-miR-3125 hsa-miR-4804-3p hsa-miR-4471 hsa-miR-3191-5p hsa-miR-2116-5p hsa-miR-300
hsa-miR-6756-5p hsa-miR-3143 hsa-miR-638 hsa-miR-140-3p hsa-miR-153-5p hsa-miR-8060 hsa-miR-5189-5p hsa-miR-548ah-3p hsa-miR-4430 hsa-miR-1292-5p hsa-miR-31-3p hsa-let-7c-5p hsa-miR-33a-3p hsa-miR-4447 hsa-miR-4433a-3p hsa-miR-26b-5p hsa-miR-4272 hsa-miR-5187-5p hsa-miR-296-3p hsa-miR-582-5p hsa-miR-568 hsa-miR-3663-5p hsa-miR-6766-5p hsa-miR-4635 hsa-miR-4287
hsa-miR-548aq-3p hsa-miR-25-3p hsa-miR-4671-3p hsa-miR-520c-3p hsa-miR-198 hsa-miR-6865-5p hsa-miR-27b-3p hsa-miR-363-3p hsa-miR-27a-3p hsa-miR-4322 hsa-miR-4802-3p hsa-miR-4784 hsa-miR-98-5p hsa-miR-6130 hsa-miR-640 hsa-miR-654-5p hsa-miR-124-5p hsa-miR-147b-3p hsa-miR-3620-5p hsa-miR-5694 hsa-miR-3674 hsa-miR-193b-3p hsa-miR-4301 hsa-miR-208a-5p hsa-miR-4478
hsa-let-7d-5p hsa-miR-382-5p hsa-miR-607 hsa-miR-593-3p hsa-miR-4764-5p hsa-miR-1238-5p hsa-miR-3913-5p hsa-miR-301b-3p hsa-miR-380-3p hsa-miR-6790-3p hsa-miR-548ax hsa-miR-1225-3p hsa-miR-4660 hsa-miR-3614-5p hsa-let-7f-1-3p hsa-miR-4755-5p hsa-miR-877-5p hsa-miR-3689c hsa-miR-9-5p hsa-miR-18a-5p hsa-miR-10b-5p hsa-miR-148a-3p hsa-miR-548ac hsa-miR-196a-5p hsa-miR-330-5p
hsa-miR-6835-3p hsa-miR-1260b hsa-miR-5001-3p hsa-miR-4749-5p hsa-miR-767-5p hsa-miR-6126 hsa-miR-4801 hsa-miR-29a-3p hsa-miR-23a-3p hsa-miR-520h hsa-miR-377-3p hsa-miR-335-5p hsa-miR-185-3p hsa-miR-4699-3p hsa-miR-4263 hsa-miR-6507-5p hsa-miR-653-3p hsa-miR-576-5p hsa-miR-526b-5p hsa-miR-3065-5p hsa-miR-301a-3p hsa-miR-526b-3p hsa-miR-5582-5p hsa-miR-1178-3p hsa-miR-3622a-3p
hsa-miR-4265 hsa-miR-3929 hsa-miR-548f-5p hsa-miR-423-3p hsa-miR-4664-5p hsa-miR-5584-3p hsa-miR-30b-5p hsa-let-7g-5p hsa-miR-320a-3p hsa-miR-1304-5p hsa-miR-6895-3p hsa-miR-4495 hsa-miR-3912-5p hsa-miR-612 hsa-miR-3064-3p hsa-miR-4803 hsa-miR-16-2-3p hsa-miR-5584-5p hsa-miR-5681a hsa-miR-6086 hsa-miR-4436b-3p hsa-miR-4761-3p hsa-miR-203a-3p hsa-miR-33a-5p hsa-miR-29b-3p
hsa-miR-302d-3p hsa-miR-1260a hsa-miR-642a-3p hsa-miR-3919 hsa-miR-500b-3p hsa-miR-375-3p hsa-miR-4710 hsa-miR-873-5p hsa-miR-3926 hsa-miR-6728-3p hsa-miR-3689d hsa-miR-4772-3p hsa-miR-548x-3p hsa-miR-3187-5p hsa-miR-3916 hsa-miR-4654 hsa-miR-8054 hsa-miR-6837-3p hsa-miR-376c-3p hsa-miR-450a-2-3p hsa-miR-495-5p hsa-miR-3650 hsa-miR-222-5p hsa-miR-3652 hsa-miR-148b-3p
hsa-miR-4649-3p hsa-miR-130b-3p hsa-miR-3977 hsa-miR-5088-5p hsa-miR-6819-5p hsa-miR-6721-5p hsa-miR-595 hsa-miR-511-5p hsa-miR-1250-3p hsa-miR-192-5p hsa-miR-6821-3p hsa-miR-485-3p hsa-miR-4425 hsa-miR-29b-1-5p hsa-miR-6804-5p hsa-miR-6893-5p hsa-miR-1285-3p hsa-miR-6873-3p hsa-miR-7853-5p hsa-miR-6508-5p hsa-miR-1272 hsa-miR-7158-3p hsa-miR-5006-3p hsa-miR-6728-5p hsa-miR-196a-3p
hsa-miR-6079 hsa-miR-888-3p hsa-miR-5000-5p hsa-miR-3191-3p hsa-miR-6759-5p hsa-miR-1277-5p hsa-miR-502-5p hsa-miR-127-3p hsa-miR-548aw hsa-miR-7843-5p hsa-miR-3122 hsa-miR-214-3p hsa-miR-5591-5p hsa-miR-372-3p hsa-miR-452-3p hsa-miR-4706 hsa-miR-556-5p hsa-miR-15b-5p hsa-miR-7159-5p hsa-miR-759 hsa-miR-1249-5p hsa-miR-1233-5p hsa-miR-1827 hsa-miR-6841-5p hsa-miR-940
hsa-miR-7854-3p hsa-miR-3689b-3p hsa-miR-6825-5p hsa-miR-6131 hsa-miR-136-5p hsa-miR-1228-3p hsa-miR-610 hsa-miR-4796-3p hsa-miR-4460 hsa-miR-3609 hsa-miR-519e-3p hsa-miR-6724-5p hsa-miR-6768-5p hsa-miR-4652-5p hsa-miR-4492 hsa-miR-4641 hsa-miR-6081 hsa-miR-4486 hsa-miR-4255 hsa-miR-548am-3p hsa-miR-876-5p hsa-miR-519c-3p hsa-miR-30d-5p hsa-miR-548aj-3p hsa-miR-7974
hsa-miR-34b-3p hsa-miR-367-3p hsa-miR-5010-3p hsa-miR-627-3p hsa-miR-7-2-3p hsa-miR-3942-3p hsa-miR-604 hsa-miR-6878-5p hsa-miR-379-5p hsa-miR-6890-3p hsa-miR-6892-3p hsa-miR-6778-3p hsa-miR-6072 hsa-miR-10b-3p hsa-miR-8485 hsa-miR-4753-3p hsa-miR-5087 hsa-miR-6770-5p hsa-miR-5701 hsa-miR-6858-5p hsa-miR-450a-1-3p hsa-miR-7158-5p hsa-miR-22-5p hsa-miR-149-3p hsa-miR-3606-3p
hsa-miR-181c-5p hsa-miR-4697-3p hsa-miR-3907 hsa-miR-6762-3p hsa-miR-4472 hsa-miR-518c-5p hsa-miR-4452 hsa-miR-6879-3p hsa-miR-4676-3p hsa-miR-6778-5p hsa-miR-4296 hsa-miR-532-5p hsa-miR-676-5p hsa-miR-3978 hsa-miR-4659a-3p hsa-miR-324-3p hsa-miR-4509 hsa-miR-4773 hsa-miR-219b-3p hsa-miR-6859-5p hsa-miR-519d-3p hsa-miR-542-5p hsa-miR-6818-3p hsa-miR-212-5p hsa-miR-3665
hsa-miR-4259 hsa-miR-125a-3p hsa-miR-302e hsa-miR-515-3p hsa-miR-520e-3p hsa-miR-1539 hsa-miR-603 hsa-miR-3175 hsa-miR-509-3p hsa-miR-4670-3p hsa-miR-548c-3p hsa-miR-7703 hsa-miR-548z hsa-miR-7844-5p hsa-miR-541-3p hsa-miR-6798-3p hsa-miR-652-3p hsa-miR-4689 hsa-miR-6847-5p hsa-miR-539-3p hsa-miR-4312 hsa-miR-513b-3p hsa-miR-6779-5p hsa-miR-219a-1-3p hsa-miR-4526
hsa-miR-6165 hsa-miR-6814-5p hsa-miR-6134 hsa-miR-548d-3p hsa-miR-6128 hsa-miR-1972 hsa-miR-503-5p hsa-miR-4273 hsa-miR-34a-5p hsa-miR-6744-3p hsa-miR-129-5p hsa-miR-378g hsa-miR-4429 hsa-miR-5581-5p hsa-miR-6733-3p hsa-miR-4481 hsa-miR-664b-3p hsa-miR-200a-3p hsa-miR-520a-5p hsa-miR-4747-3p hsa-miR-579-3p hsa-miR-491-3p hsa-miR-3167 hsa-miR-4741 hsa-miR-141-5p
hsa-miR-455-3p hsa-miR-3123 hsa-miR-6797-5p hsa-miR-92a-1-5p hsa-miR-1231 hsa-miR-4680-5p hsa-miR-6788-5p hsa-miR-320c hsa-miR-449a hsa-miR-5571-5p hsa-miR-454-3p hsa-miR-550a-3p hsa-miR-219a-2-3p hsa-miR-130b-5p hsa-miR-3943 hsa-miR-744-5p hsa-miR-373-3p hsa-miR-93-5p hsa-miR-4514 hsa-miR-548ae-3p hsa-miR-628-5p hsa-miR-424-5p hsa-miR-626 hsa-miR-7156-3p hsa-miR-452-5p
hsa-miR-4464 hsa-miR-3928-3p hsa-miR-497-5p hsa-miR-4632-5p hsa-miR-503-3p hsa-miR-4763-5p hsa-miR-596 hsa-miR-1976 hsa-miR-6857-5p hsa-miR-450b-3p hsa-miR-8067 hsa-miR-3170 hsa-miR-15a-5p hsa-miR-6726-5p hsa-miR-191-5p hsa-miR-6777-5p hsa-miR-320b hsa-miR-4330 hsa-miR-6817-3p hsa-miR-4302 hsa-miR-4422 hsa-miR-4283 hsa-miR-6840-3p hsa-miR-4524a-5p hsa-miR-1299
hsa-miR-106b-5p hsa-miR-548aj-5p hsa-miR-6755-5p hsa-miR-200b-3p hsa-miR-32-5p hsa-miR-371a-3p hsa-miR-6876-3p hsa-miR-421 hsa-miR-6845-3p hsa-miR-335-3p hsa-miR-23b-3p hsa-miR-18a-3p hsa-miR-758-3p hsa-miR-154-5p hsa-miR-5696 hsa-miR-3128 hsa-miR-6127 hsa-miR-650 hsa-miR-571 hsa-miR-3670 hsa-miR-30b-3p hsa-miR-6793-3p hsa-miR-1247-3p hsa-miR-200c-5p hsa-miR-6831-5p
hsa-miR-5688 hsa-miR-3183 hsa-miR-548k hsa-miR-152-3p hsa-miR-6864-3p hsa-miR-520g-3p hsa-miR-186-5p hsa-miR-4524b-5p hsa-miR-26a-5p hsa-miR-3136-3p hsa-miR-3150b-3p hsa-miR-181d-5p hsa-miR-1245a hsa-miR-181b-5p hsa-miR-513c-3p hsa-miR-6516-3p hsa-miR-6727-3p hsa-miR-135a-3p hsa-miR-6830-3p hsa-miR-545-3p hsa-miR-9500 hsa-miR-4739 hsa-miR-548ao-5p hsa-miR-5047 hsa-miR-4650-5p
hsa-miR-199a-3p hsa-miR-216b-3p hsa-miR-1184 hsa-miR-410-3p hsa-miR-6792-5p hsa-miR-30e-5p hsa-miR-4675 hsa-miR-329-5p hsa-miR-3180-5p hsa-miR-4485-5p hsa-miR-18b-5p hsa-miR-485-5p hsa-miR-6511a-5p hsa-miR-5700 hsa-miR-4645-5p hsa-miR-34b-5p hsa-miR-501-3p hsa-miR-3612 hsa-let-7e-5p hsa-miR-3135b hsa-miR-3681-3p hsa-miR-4510 hsa-miR-520f-3p hsa-miR-6764-3p hsa-miR-3149
hsa-miR-378a-5p hsa-miR-203b-3p hsa-miR-8082 hsa-miR-98-3p hsa-miR-4282 hsa-miR-30c-5p hsa-miR-520d-3p hsa-miR-762 hsa-miR-8059 hsa-miR-548n hsa-miR-6747-3p hsa-miR-4474-3p hsa-miR-4745-5p hsa-miR-4531 hsa-miR-3689a-3p hsa-miR-208b-5p hsa-miR-3151-5p hsa-miR-4748 hsa-miR-142-3p hsa-miR-605-5p hsa-miR-504-3p hsa-miR-4777-3p hsa-miR-519a-3p hsa-miR-5001-5p hsa-miR-548x-5p
hsa-miR-514b-5p hsa-miR-4736 hsa-miR-6854-5p hsa-miR-222-3p hsa-miR-99a-5p hsa-miR-3171 hsa-miR-378c hsa-miR-483-3p hsa-miR-33b-3p hsa-miR-892c-5p hsa-miR-204-5p hsa-miR-4651 hsa-miR-6829-5p hsa-miR-6800-3p hsa-miR-6891-3p hsa-miR-6773-3p hsa-miR-4756-3p hsa-miR-302a-5p hsa-miR-20a-5p hsa-miR-608 hsa-miR-7160-5p hsa-miR-4458 hsa-miR-4297 hsa-miR-6855-5p hsa-miR-6832-3p
hsa-miR-211-5p hsa-miR-4656 hsa-miR-4723-3p hsa-miR-1913 hsa-miR-6773-5p hsa-miR-34a-3p hsa-miR-449b-5p hsa-miR-888-5p hsa-miR-936 hsa-miR-4727-3p hsa-miR-183-5p hsa-miR-302c-3p hsa-miR-4724-5p hsa-miR-548h-3p hsa-miR-4768-3p hsa-miR-1-3p hsa-miR-155-5p hsa-miR-340-5p hsa-miR-8079 hsa-miR-4692 hsa-miR-520a-3p hsa-miR-449c-5p hsa-miR-34c-5p hsa-miR-490-3p hsa-miR-10a-5p
hsa-miR-2113 hsa-miR-4763-3p hsa-miR-1245b-3p hsa-miR-302f hsa-miR-7150 hsa-let-7a-3p hsa-miR-3154 hsa-miR-4682 hsa-let-7i-5p hsa-miR-4731-3p hsa-miR-6799-5p hsa-miR-302c-5p hsa-miR-4316 hsa-miR-6735-5p hsa-miR-6860 hsa-miR-6875-3p hsa-miR-7110-3p hsa-miR-4524a-3p hsa-miR-5572 hsa-miR-3973 hsa-miR-30c-1-3p hsa-miR-548bb-3p hsa-miR-6090 hsa-miR-339-5p hsa-miR-128-3p
hsa-miR-4734 hsa-miR-195-5p hsa-miR-505-3p hsa-miR-96-3p hsa-miR-5699-3p hsa-miR-4457 hsa-miR-7155-3p hsa-miR-216a-3p hsa-miR-875-3p hsa-miR-3613-3p hsa-miR-4735-3p hsa-miR-3666 hsa-miR-508-5p hsa-miR-6500-3p hsa-miR-761 hsa-miR-5590-3p hsa-miR-101-3p hsa-miR-605-3p hsa-miR-181a-5p hsa-miR-4722-3p hsa-miR-152-5p hsa-miR-371b-3p hsa-miR-6513-5p hsa-miR-3156-3p hsa-miR-495-3p
hsa-miR-6832-5p hsa-miR-648 hsa-miR-205-5p hsa-miR-3691-3p hsa-miR-6133 hsa-miR-92b-3p hsa-miR-378a-3p hsa-miR-4446-5p hsa-miR-4498 hsa-miR-8089 hsa-miR-30c-2-3p hsa-miR-4496 hsa-miR-4421 hsa-miR-4728-5p hsa-miR-296-5p hsa-miR-4666a-3p hsa-miR-6739-3p hsa-miR-5703 hsa-miR-6883-5p hsa-miR-6889-5p hsa-miR-17-3p hsa-miR-3671 hsa-miR-548g-5p hsa-miR-1224-5p hsa-miR-5695
hsa-miR-892b hsa-miR-6827-5p hsa-miR-4756-5p hsa-miR-215-5p hsa-miR-17-5p hsa-miR-655-5p hsa-miR-412-3p hsa-miR-29c-3p hsa-miR-4493 hsa-miR-3133 hsa-miR-299-5p hsa-miR-9-3p hsa-miR-769-3p hsa-miR-6812-5p hsa-miR-3927-3p hsa-miR-374a-5p hsa-miR-6780a-5p hsa-miR-342-5p hsa-miR-7847-3p hsa-miR-6815-5p hsa-miR-4715-5p hsa-miR-1292-3p hsa-miR-383-3p hsa-miR-484 hsa-miR-6880-5p
hsa-miR-6124 hsa-miR-2053 hsa-miR-6747-5p hsa-miR-1252-5p hsa-miR-6129 hsa-miR-6811-5p hsa-miR-3918 hsa-miR-4500 hsa-miR-7106-5p hsa-miR-4668-5p hsa-miR-615-3p hsa-miR-4769-5p hsa-miR-3660 hsa-miR-134-3p hsa-miR-30d-3p hsa-miR-4722-5p hsa-miR-381-3p hsa-miR-411-3p hsa-miR-27b-5p hsa-miR-195-3p hsa-miR-3620-3p hsa-miR-4659b-3p hsa-miR-188-3p hsa-miR-6732-3p hsa-miR-199b-3p
hsa-miR-1468-3p hsa-miR-1207-5p hsa-miR-3619-5p hsa-miR-7-1-3p hsa-miR-3914 hsa-miR-331-3p hsa-miR-3144-5p hsa-miR-2682-5p hsa-miR-16-5p hsa-miR-3925-5p hsa-let-7f-5p hsa-miR-4677-5p hsa-miR-379-3p hsa-miR-6838-5p hsa-miR-6754-3p hsa-miR-513a-3p hsa-miR-7-5p hsa-miR-7153-3p hsa-let-7a-5p hsa-miR-519b-3p hsa-miR-4279 hsa-miR-4685-3p hsa-miR-3622b-3p hsa-miR-5089-5p hsa-miR-3148
hsa-miR-4516 hsa-miR-30a-3p hsa-miR-6750-5p hsa-miR-3672 hsa-miR-130a-3p hsa-miR-4489 hsa-miR-6884-5p hsa-miR-130a-5p hsa-miR-6738-3p hsa-miR-589-5p hsa-miR-320d hsa-miR-892c-3p hsa-miR-646 hsa-miR-92a-3p hsa-miR-647 hsa-miR-6757-5p hsa-miR-4732-5p hsa-miR-6737-5p hsa-miR-6513-3p hsa-miR-4727-5p hsa-miR-3147 hsa-miR-7156-5p hsa-miR-4303 hsa-miR-3193 hsa-miR-139-3p
hsa-miR-6808-5p hsa-miR-361-5p hsa-miR-4757-5p hsa-miR-4699-5p hsa-miR-3529-5p hsa-miR-369-5p hsa-miR-6742-5p hsa-miR-4643 hsa-miR-449b-3p hsa-miR-1288-5p hsa-miR-548ah-5p hsa-miR-1281 hsa-miR-4673 hsa-miR-23c hsa-miR-377-5p hsa-miR-662 hsa-miR-4434 hsa-miR-887-5p hsa-miR-656-3p hsa-miR-665 hsa-miR-6769b-3p hsa-miR-1909-5p hsa-miR-493-3p hsa-miR-4534 hsa-miR-122-5p
hsa-miR-642b-3p hsa-miR-302b-3p hsa-miR-3915 hsa-miR-4684-5p hsa-miR-326 hsa-miR-6794-3p hsa-miR-5582-3p hsa-miR-1273h-5p hsa-miR-4786-5p hsa-miR-148a-5p hsa-miR-6818-5p hsa-miR-1587 hsa-miR-491-5p hsa-miR-1306-5p hsa-let-7b-5p hsa-let-7b-3p hsa-miR-4705 hsa-miR-488-5p hsa-miR-6878-3p hsa-miR-20b-5p hsa-miR-6785-5p hsa-miR-548as-3p hsa-miR-6851-5p hsa-miR-122b-5p hsa-miR-106a-5p
hsa-miR-3529-3p hsa-miR-6511b-5p hsa-miR-202-3p hsa-miR-7515 hsa-miR-1321 hsa-miR-513c-5p hsa-miR-525-5p hsa-miR-6824-3p hsa-miR-218-5p hsa-miR-1205 hsa-miR-142-5p hsa-miR-30a-5p hsa-miR-125b-5p hsa-miR-6844 hsa-miR-4473 hsa-miR-6796-5p hsa-miR-105-5p hsa-miR-6822-5p hsa-miR-3934-3p hsa-miR-1228-5p hsa-miR-520b-3p hsa-miR-623 hsa-miR-302a-3p hsa-miR-4733-3p hsa-miR-4713-3p
hsa-miR-548j-3p hsa-miR-2110 hsa-miR-4295 hsa-miR-6727-5p hsa-miR-4423-3p hsa-miR-197-3p hsa-miR-4257 hsa-miR-30e-3p hsa-miR-6879-5p hsa-miR-3129-5p hsa-miR-6810-5p hsa-miR-124-3p hsa-miR-143-5p hsa-miR-597-3p hsa-miR-548av-5p hsa-miR-4781-3p hsa-miR-4300 hsa-miR-4687-3p hsa-miR-4648 hsa-miR-4746-3p hsa-miR-200c-3p
